Organism: Homo sapiens
Source: Probes & Drugs

Targets (5):
- RORC (RAR related orphan receptor C): biochemical pActivity 5.9
- RAB9A (RAB9A, member RAS oncogene family): biochemical pActivity 5.95
- KMT2A (lysine methyltransferase 2A): biochemical pActivity 4.6
- MEN1 (menin 1): biochemical pActivity 4.6
- NPC1 (NPC intracellular cholesterol transporter 1): biochemical pActivity 5.8

Compound: WAY-642658
